NORGESTREL
Homo sapiens, Probes & Drugs

Targets (9):
- PGR (progesterone receptor): biochemical pActivity 8.9
- AR (androgen receptor): biochemical pActivity 8.19
- KMT2A (lysine methyltransferase 2A): biochemical pActivity 4.5
- LMNA (lamin A/C): biochemical pActivity 5.55
- AMPC: biochemical pActivity 4.25
- NR3C1 (nuclear receptor subfamily 3 group C member 1): cellular pActivity 7.0
- SHBG (sex hormone binding globulin): biochemical pActivity 8.91
- SLC6A4 (solute carrier family 6 member 4): cellular pActivity 6.08
- MEN1 (menin 1): biochemical pActivity 4.5
